# increased level of nitrogen starvation gene mRNA during vegetative growth

Organism: Schizosaccharomyces pombe
Source: PomBase single-locus phenotype annotations

A cell phenotype observed in the vegetative growth phase of the life cycle in which the amount of one or more RNAs that are normally expressed during nitrogen starvation measured in a cell is higher than normal (i.e. higher than observed in wild-type cells during vegetative growth).

Genes whose perturbation gives this phenotype (9):
- clr5 (silencing factor Clr5): clr5delta (deletion, transcript expression level) PMID:21253571
- clr6 (class 1 histone deacetylase Clr6): clr6-1 (amino_acid_mutation, Not assayed or wild type, transcript expression level) PMID:21253571
- ecl1 (extender of chronological lifespan protein Ecl1): ecl1+ (wild_type, Overexpression, transcript expression level) PMID:22212525
- ecl2 (protein Ecl2): ecl2+ (wild_type, Overexpression, transcript expression level) PMID:22212525
- ecl3 (protein Ecl3): ecl3+ (wild_type, Overexpression, transcript expression level) PMID:22212525
- fhl1 (DNA-binding forkhead transcription factor for ribosomal proteins Fhl1): fhl1delta (deletion, transcript expression level) PMID:27165118
- gaf1 (DNA-binding transcription factor, nutrient sensing, zf-GATA-type Gaf1): gaf1delta (deletion, transcript expression level) PMID:22900017
- red5 (zinc finger CCCH domain-containing protein): red5-2 (amino_acid_mutation, Not assayed or wild type, transcript expression level) PMID:23658229
- tor2 (TORC1 serine/threonine protein kinase Tor2): tor2-19 (amino_acid_mutation, Not assayed or wild type, microscopy) PMID:17121544; tor2+ (wild_type, Knockdown, transcript expression level) PMID:17179073; tor2-13 (amino_acid_mutation, Not assayed or wild type, microscopy) PMID:17121544; 2 more

Identifier: FYPO:0002172
Synonyms: increased level of cellular response to nitrogen starvation gene mRNA during vegetative growth; increased level of nitrogen depletion gene mRNA during vegetative growth; increased level of nitrogen deprivation gene mRNA during vegetative growth; increased level of nitrogen starvation gene RNA during vegetative growth; increased level of nitrogen starvation gene transcripts during vegetative growth
Parent terms: is a increased RNA level during vegetative growth
